Organism: Mus musculus
Source: miEAA, miRTarBase mature

microRNAs (2):
mmu-miR-181a-5p, mmu-miR-126a-5p

microRNA set: Wdr41
